Organism: Homo sapiens
Source: Probes & Drugs

Targets (4):
- HTR2A (5-hydroxytryptamine receptor 2A): agonist; biochemical pActivity 5.46; drug target
- HTR1A (5-hydroxytryptamine receptor 1A): biochemical pActivity 5.32
- HTR2C (5-hydroxytryptamine receptor 2C): biochemical pActivity 6.3
- HTR2B (5-hydroxytryptamine receptor 2B): biochemical pActivity 7.07

Compound: Psilocybin
